Gene set: PMC6369536-LSA-2018-00228 TableS3.xlsx-Summary DEG Lists-1 680 Downregulated DEGs All Probes Down
Species: Homo sapiens
Database: Enrichr library Rummagene signatures
Study: PMC6369536
Set type: gene sets mined from supplementary tables of open-access papers
Resource: https://rummagene.com/

Labelled down (1474):
VIPAS39, C2CD4A, SLC25A24, VLDLR, TUBE1, SULF1, EPS8L2, OR2L13, FILIP1, DNAAF9, NUDT6, GRAMD2A, NAIP, PFKFB4, RAB3IP, HOXD1, GALNT16, PSEN1, RNF141, ADGRB3, PHGDH, NEFM, ZXDC, TNFRSF10D, CYP4V2,
DDHD1, CERK, FYCO1, FBXO34, UBE2R2, CAPN12, SKAP1, COL4A4, TNFRSF9, WFDC10B, APOL6, ZBTB38, MAP4K4, CCDC14, TIAM2, PARM1, RAB11FIP4, MED28, TMEM108, WFDC3, HOXB8, AMPD3, NR2E1, MOV10, SLC25A27,
RNF213, EID3, B3GNT7, ARFGEF2, HOMEZ, DDX56, CCNG2, POLI, ARFGEF3, CDKN1A, ZNF90, CFAP58, MINDY2, SYNE2, ENTPD3, ANKRD10, ADAM21, TSC1, SGCB, GPATCH2L, SLC26A11, EML6, CRKL, DGKQ, INTU,
BBS1, SACK1B, OVGP1, ZBED4, CCDC184, PTPRO, FGD4, NTN1, SLC7A8, WLS, MST1, GATM, CFAP52, TNFAIP2, FNDC5, GSTM5, STX1A, SCAI, TBC1D16, BEND7, KDM6B, TM4SF1, DEPP1, PROM1, RUFY3,
MMP10, PPP2R5C, SALL4, SP110, MOCOS, PELI2, ARX, ZXDB, CEP126, BDH2, RBP7, TNKS2, PDE9A, SLC16A4, TLCD4, ELOVL6, STXBP3, TAF9B, ZNF606, ENDOV, PATJ, CSDE1, HSD17B11, ZNF726, ESR2,
CCDC32, ORC4, NIN, RSPH9, CNR1, IRF9, MAML2, TRIM16L, LTBP4, MAN1A2, CHRD, MPDZ, CRACD, RNF212B, CECR2, LEPR, NPC1, SNAPC1, UBN2, TNF, PGGHG, BTN2A3P, WNK3, PDE4D, MAX,
KIF27, AGTPBP1, MAPK12, PLEKHG1, JADE1, AASDH, FRAS1, CACNA2D2, B4GALT1, ENPP1, SERPINA3, MOXD1, TRIB2, RFX3, RAP1GDS1, FOCAD, AK3, SAMD12, ABCD4, PAPLN, DDX10, GPRIN3, DLG3, LRRC75B, IGSF10,
IL17RD, GEMIN2, IFI27, IL1B, NXPE3, WARS2, BACE2, CXCL3, TMEM107, PARP14, FERMT2, SULF2, WIPF3, LAMTOR5, ZRANB1, WDR59, UQCC2, SLC40A1, WDR72, CLCN6, ZNF268, GNAT2, ZNF732, TGOLN2, TRERF1,
CNTNAP3B, SENP2, BCL6, TCAIM, L3MBTL1, CHD2, RASA2, SEC31B, ZNF711, SMN1, SLC9A7, ROR2, LMO4, ERN1, RNF128, NIPA1, ACTRT3, IGFBPL1, AMT, PLA2G4C, TRIB3, PAK2, RIGI, TNFRSF25, BLOC1S6,
TNIK, H2AC4, ARVCF, EIF1, TRAK1, ATF7IP2, ETV1, KSR1, APBA2, ARHGAP5, ZFYVE28, SIKE1, TTLL7, BMF, CCNDBP1, TET2, ACSF2, NSUN6, ZBTB25, DNAJC18, CHKB, CHN2, SORT1, DUOX1, CFI,
CLTA, MCTP2, SLC25A36, NDRG4, H2AC8, CITED2, LAMA3, LRRC37A, RNFT2, PASD1, DLL1, RNF207, CYP2U1, REG4, QPCT, ERC2, LRTM1, CAAP1, CRYGS, TACC2, NFIB, TTC39B, RASSF2, IFIH1, CTHRC1,
CORO2B, DNAH1, RNF38, ICOSLG, BBS12, SEL1L, SARM1, ARHGAP29, TTC8, PPARA, ZNF326, CALCRL, PLEK2, KLHL7, CALCOCO1, ATP8A1, GLTP, MAP3K3, SLC46A3, SLC4A7, LIF, ZNF827, MIPOL1, PROX2, FAT4,
LPAR4, COL8A2, SLC27A6, DAAM1, KDM4C, GLDN, NOL4L, SCFD1, TSPYL5, GSAP, RDH11, KLHL22, LRRC37A2, MT-CO3, CXCL1, CPD, TM4SF20, PDE3A, ATRX, APH1B, NACAD, DZIP1, NINL, TBC1D32, ZMYM2,
PARVG, ELMOD2, TTC5, PGK1, RNF144A, AVIL, THBS4, CORO2A, DACH1, PRKACB, TRADD, LXN, FAM124A, GPR155, SHC2, RFPL4A, FBXO10, GNAI3, KLC1, NFKBIA, HCLS1, CYFIP2, VSNL1, UBE2J1, BDKRB2,
GOLGB1, SLC30A4, DDX60, SEC61B, DIP2A, SLC38A2, RAP1A, SMN2, RNASEL, ZNF266, PPM1L, LRIF1, ADAMTS9, STX2, ZMAT1, PPP1R9A, RNF32, IMPG1, ITPR1, BMP8B, ZKSCAN7, DNAH11, MLXIP, DENND2D, SEMA4B,
PARP9, PMAIP1, ZNF561, DGLUCY, MICAL1, HID1, FBXL20, CCDC50, MAPK11, WIPF1, NPNT, DNAJC12, SETD7, DDR1, CELF4, RSBN1, DSC2, RET, JAKMIP1, GBP1, FAM241B, DRC9, GLRX, FAM219A, WNT2B,
SPAG8, RPL28, HDX, HIPK1, NKX2-1, MAN2A1, RGL3, MBOAT1, BTBD18, ZMYM6, TNFAIP3, PTPRD, OTUD4, GABBR1, CSF1, ZNF418, RASD1, CCNYL3, H2AC25, HOXB7, TXNDC16, ZNF670, BBS9, SLC45A1, TOB1,
IL18R1, FKBP7, KLF2, LRCH3, DYM, PLAAT3, DCAF5, HPGD, NREP, ZNF354C, PHTF1, SAMD3, CGGBP1, DCAF10, A2M, TNFRSF1B, ITGB5, JUNB, NEK11, ZFP57, ELL2, METTL6, MGAT4A, CADM1, CASTOR2,
ARL3, FGFR1OP2, CLDN23, AGO3, SOX30, KCTD7, TMEM170B, AP1G2, DRC4, SLC2A3, SULT4A1, MANEA, PRKCH, LIMA1, TRPM6, RBMS3, NMRK1, PAPOLA, SIX4, GHDC, OGT, AS3MT, GDPD1, CCDC90B, MEIG1,
MPZL3, STMN2, CLMN, PDGFRA, GRIA4, TMEM121B, NOVA1, LAMP3, KLHDC1, WIF1, SYCP2, SLC6A6, ANXA9, JMJD1C, LACC1, BACH2, DBT, CCDC92, ARHGAP31, AK4, STRIP1, PAK3, CRBN, CSGALNACT2, ABHD4,
KIF5C, BBOF1, MAML3, IL1A, RGP1, PNRC1, DTX4, MLKL, PLCXD2, ZNF718, GAD1, IFI27L2, RBFOX2, SYN2, TP53BP1, PSMA3, AHCYL1, ZDHHC21, KCNB2, KCNAB1, FER, GARRE1, AKTIP, IGF1R, GSTM1,
AFG1L, PRXL2A, PGF, CIPC, SCUBE1, TRNT1, DELE1, WDR73, LOX, CARD6, PCMTD2, B4GALNT3, ANKRD6, PTK6, FLT4, JUND, RAB15, HSPA2, GCNT2, MAGI3, FEZ2, PITPNC1, NPY5R, NFATC4, JAK2,
BBIP1, FAM149A, GOLPH3L, ZNF536, NOL3, SAMD5, ZNF410, DSG2, DENND2A, CD93, MSRB2, NEK9, ABAT, LPIN1, CAMK1, VPS13A, RGCC, LHFPL4, GREB1, ZNF426, SIRT5, HDAC9, ZNF250, PPARGC1A, LSS,
STRCP1, SYNJ2BP, SLC39A10, ALDH1A2, ABHD18, PCDH7, PHF10, STXBP5, PYROXD2, SLFN13, NT5DC1, RIMKLA, ZNF251, FEV, NUP210, ECHDC2, CRISPLD1, ETV6, IGDCC4, GLDC, MAN2A2, CCL20, HECTD1, SMOC1, SCN3B,
JAKMIP3, KLHL28, RNF217, RAPGEF4, JUP, SGK1, MEF2C, MAP6, SIM2, FOXN3, ZIC4, LINGO2, DIPK1A, ALPK1, KCTD20, TNFRSF10A, ITSN2, TP53INP1, TRO, RUBCN, TMEM132A, LRRC28, SSPN, HOXB6, FBXO9,
BCL2A1, BAZ1A, SAV1, INSR, YWHAH, WDR3, BRD10, MYO1D, MACROH2A2, SH3GL3, TGFBR3, DOCK8, CELF5, CYP2J2, SLC16A1, ENTPD5, TMEM267, PYHIN1, NUBPL, IL31RA, SIPA1L1, AGO4, STRN3, TAF13, SNN,
PPP3CA, HERPUD1, PKP2, TPGS2, APOL1, PCDH10, FLCN, GBP2, IFITM3, BEX1, COL8A1, RGL2, BLTP1, AK4P3, AGPAT4, ZFP82, FAM177A1, PRRG4, ARRB1, MANBA, BIRC3, EFNB3, OCLN, RPP30, CCDC146,
SLC41A2, SERPINA10, WDR19, SOX4, MAP2K4, KDM5C, SPTLC2, MEDAG, DNASE1, DHRS7, RNASE4, RHOJ, SQOR, GCA, DTX3, ANKRD29, SUPT3H, LAMA5, CATSPERE, PIK3CD, TCP11L2, BEX2, RBP4, ABCG1, HNRNPD,
SRGAP2, RPH3AL, ARRDC4, CCL28, ARID4A, ZNF397, DEPDC5, MGST2, ESAM, USP43, ERO1A, MPZL2, CXXC4, DNAJC28, COCH, CNTNAP3, ASB14, DENND2C, FAM120B, UBA6, ST6GAL1, GTF2H5, PPA2, USP44, EIF2S1,
SH3PXD2A, YY1, MAL, DRAM2, HES1, ACKR3, FAM117B, ABHD12B, SORD, H2AJ, ZHX2, RETREG1, DUSP18, FGF12, CCNYL1, CLCC1, AP1AR, CCNYL2, SLC44A5, ABCA5, CARF, EPB41L4B, CLIC6, CELSR2, MINK1,
IFI27L1, FAM161A, GCH1, WWTR1, ACVR2B, HIVEP2, RHOB, NRAS, DENND11, COL27A1, ZFYVE1, PLEKHH1, TTC23, HIF1A, ABTB1, DDX19B, STN1, LGALS3, PTPRN2, TRIM69, SNX33, BHLHE40, VANGL1, COBL, TNFRSF10C,
GNG4, PDE11A, CTTNBP2NL, TTLL11, LPAR2, TSGA10, ZNF853, ZNF286A, ELAPOR2, ARSK, MFSD6, KCNT2, SMARCA1, RBM15, SLC8A3, SC5D, GRAMD4, WDFY3, DMTF1, SNX9, RAMP2, RHBDD1, ODF2L, CCDC191, ARG2,
GTPBP2, ICA1, PCNX1, KRCC1, FXR1, EIF4EBP2, HERC6, TRPC1, PGLS, SEMA6A, LMLN, PTGFRN, IDNK, CFAP43, CCL2, COQ10B, CAMKK1, DAPK2, ARHGAP44, VPS13C, NARF, ADD3, SERPINI1, EXPH5, ACOT4,
CYGB, RBM43, ZNF562, SLC25A52, MED6, PIP5K1B, IGSF3, RWDD2A, ZC3H14, AP4B1, SLC33A1, STAT6, SLFN11, HOXB9, ZNF429, PTGS2, HMGCS2, AIG1, PPP2R3C, SLC25A42, ROBO2, FAM13A, PSRC1, TRMT5, EDIL3,
MYH3, TAF8, BAALC, PRKG1, PRTG, ZIC1, CASTOR3P, COL4A6, SHROOM4, SFI1, FAM219B, KIF21B, STRIP2, DOCK3, ZXDA, RAI14, TTLL5, SNCA, BRWD1, ATM, SLC1A4, CNTNAP3C, ZBTB4, NIPSNAP3A, LY96,
PRMT2, LUC7L, VEZT, SYNJ2, EDEM1, NTNG1, AGR2, EPCAM, SLC1A1, ATXN3, KLF3, MANSC1, JHY, DBNDD1, GRAMD2B, NRROS, ZBTB1, GPR19, HSPA1B, PLLP, BPGM, SRSF5, DICER1, ADPRH, PRCD,
GPX2, TIA1, ZNF420, SLC39A4, TRIM2, ATG14, RAB27A, PHF11, ZNF595, CBFA2T2, CREB5, TIPE3, LOXL4, SUMF1, CMTM1, RALGAPA1, CAPN3, ZMIZ2, SLC49A4, SREK1IP1, BMP8A, HS6ST3, FGF11, NPY1R, SPRED1,
SPATA6L, STYX, TMEM171, IL17RB, GTF2IRD2, INSIG2, ANG, RAB6B, RHOC, STAP2, UBE2D3, ATP2A3, ULK2, PHACTR2, F2R, MCOLN3, NPR2, MST1L, ZNF484, MTUS1, ZYX, SYT9, DENND4C, DDX20, ZKSCAN4,
GAL3ST4, LRRN1, FAM209B, SLC25A45, NR4A2, GTF2IRD2B, VNN1, NCOA7, METTL14, IQCH, TTBK2, ZSWIM4, KIAA0930, C1QTNF3, FMO5, KIF1C, SLC12A6, LZTFL1, REPS2, GLIS3, NCOA6, DDB2, COQ2, TIFA, ST6GALNAC3,
SLC38A4, NEGR1, LNX1, ZBTB5, IL6ST, TTC9, TANK, TRIM9, TMTC4, SHC3, RGL1, EML5, KCNMA1, ENTREP2, PAN2, PDE5A, CSF2RA, SLC38A6, FHIP1A, NUP62CL, BEND6, BBS2, PDZD2, ACACB, TMEFF2,
CHST9, TMEM150C, ATP7A, SCARB2, ITGAX, GSTM4, SIPA1L2, BRD3OS, MCTP1, FAHD2B, KLHL5, FRA10AC1, PAQR8, BRMS1L, ARIH1, TRIM33, TUG1, ZKSCAN3, KLF13, FAM209A, STAMBPL1, RNPC3, COX18, TRIM45, PSMA5,
GDPD3, ANKRD44, CAPZA1, ADGRG6, ZFAND5, SHTN1, PCGF3, ERMP1, CEPT1, AMN1, RGS3, MMAB, PIK3C3, SERPIND1, RASGRF2, ZNF697, GSE1, GATB, KIAA1958, SH3GLB1, LARP1B, SGPP1, MYO5B, PARP8, PRKAA2,
PIK3CG, ICAM1, TTC33, HIP1, STAT5A, TMEM167B, GDAP2, PCED1A, SLC2A10, SAMD13, MBD5, PPP2R5E, BRAF, TRIM16, LRRC37B, MREG, MAP4K5, TMEM242, GLIPR2, SLC22A15, CSMD2, CFLAR, ASTN1, RPS6KA2, TMOD1,
PYGL, BCAS2, H2BC5, FGF2, SYTL5, GAB1, CR2, CEBPD, USP30, B3GNT5, FOXL2, CYLD, ATG16L2, BTN2A2, PROX1, KCND3, DTWD1, CDS2, GPM6A, EIF4E, RHOF, VEGFA, L2HGDH, PSIP1, ZNF136,
PTCHD4, PIGG, PPM1A, CLEC2D, IDH1, ZSCAN18, SLFN5, EPS8L1, ZFP90, IRX4, ISYNA1, TMEM156, EIF5A2, TP53INP2, ENPEP, B4GALT4, RNF150, PTPN21, ZNF716, MAGI1, STC1, DNAAF11, TTLL3, ARL10, C1RL,
ZNF385B, PLCL1, CDC50A, LRIG2, SSBP2, ALDH6A1, ELF2, STING1, ANKRD22, RPS29, ZNF117, HLA-DQB2, LRATD2, PAOX, FAM162B, GRIP1, TSPYL4, IP6K2, ADRB1, WFDC10A, CCNL2, EVI2A, PLEKHA7, DTX3L, ZNF490,
RFPL2, KHNYN, LRBA, ZNF185, SRCIN1, KIAA1217, CTSK, ZNF852, HOXB5, RFLNB, QTMAN, SLC24A5, APPBP2, IFT81, USP45, PIGZ, COL13A1, SLC16A5, PTGR3, FOXA2, MMAA, ENY2, MOAP1, SCARF1, ANKEF1,
FREM2, CXADR, SLC15A2, ATP5PB, LARGE1, MDH1B, ATOSA, ADAMTSL3, TNFRSF10B, ZFYVE26, TRIM36, KCNJ8, PFKFB2, MEGF6, NRG2, DUSP6, ZNF124, ZNF728, GSDME, CTC1, ZBTB22, RFPL4AL1, PLD1, CHURC1, NFKBIZ,
ENPP4, SLC10A1, RBM39, BFSP1, ZRANB3, DNAH5, USO1, DOK6, PGPEP1, IFT80, AMN, EPHX4, ZNF286B, BBC3, SIRAL2, ST8SIA4, RAB4A, FBXL2, COL9A3, BMP4, TMEM178A, TBX15, APOL2, FIP1L1, UBE2QL1,
FADS2, COL2A1, KCNK10, RTN1, IL13RA2, SH3BP2, SLC25A51, PNMA1, GPHN, AKAP5, ZNF708, YPEL1, MYL12A, GNG2, RAB3C, MYO6, NUTF2, MOB3B, PPM1K, N4BP2L1, BRWD3, MTHFD2L, OGFRL1, RNF180, MATCAP2,
BAZ2B, EEIG2, KANSL1L, RPS15A, STRC, SLC25A29, CYP26B1, DCHS1, CA8, ZNF880, SHF, KCTD21, BBS7, SOS2, HPSE, RFPL3, CAMK2D, SLC27A2, BTN2A1, CDC14A, METAP1D, CHFR, TTC28, NMI, SUSD1,
CAST, TRIM27, GASK1A, ATP13A4, KALRN, MRPL42, DYNC2I1, VPS8, B4GALT6, NIPSNAP3B, DMAC2L, PCSK5, THEM5, CXCL2, GNB5, HGF, ERCC1, ZNF518B, SBF1, SSTR2, RGS12, DTNA, SLC2A14, VEPH1, CCDC125,
MYL12B, CACNA2D3, TRPA1, CSF3, ABCB4, UNC13B, PRR18, TOM1L2, ITPR2, CAPRIN2, ANKH, TRIM21, TRABD, SH3GL2, YPEL3, ZSCAN30, KCNB1, SNX21, MARVELD2, VWA5A, STOM, KLHL9, MAP3K8, EBF4, HACD4,
SPIDR, DST, CD8A, PIGL, OSBPL2, ITGA11, MNDA, LRRC37A3, MAP3K9, GBP3, ORAI3, CRYZL1, NPAS2, NRCAM, ZC3H12C, FRMD4B, RALGAPA2, PLCG2, TMEM87B, MEGF11, AFF1, DRC11, ENO2, TPD52L1, LEKR1,
MAP2, SSH2, TBC1D9, TCIM, AHRR, PLCG1, FAHD2A, LIN7A, CSRNP3, BCL3, RIC1, MAOB, JAKMIP2, ATL1, NUDT3, SUZ12, SPATA7, VAV3, SLC5A3, KCNA2, TXNIP, DNAJC6, ENPP5, AMPD2, SFXN3,
SNAPC3, OPTN, TMEM219, MXD4, KLHL24, SLC12A5, HECW1, TRIM59, LTB4R, DNAH7, NDNF, ZNF382, ASAH2, MMP9, AP4S1, TMEM185B, IFITM1, INPP1, FOXRED2, NFE2L3, STARD9, IRAK2, SLIT1, SNX1, SLC26A7,
NATD1, EFNA5, PDE4DIP, EFHB, RUFY2, TRIM50, NR5A2, ABR, OSBPL10, OTUB2, PROS1, GPSM2, PRKD1, RFPL1, CD69, SAT1, SPINT1, HSPBAP1, EXD2, ABCC3, SCN8A, RNF112, TPCN2, PRDM5, XPNPEP1,
ST7L, STRN, LANCL3, PEX11A, SEMA4D, C2CD4B, RAPGEF2, GCNT4, CPS1, FANK1, DNTTIP1, AGTRAP, ACO1, AZI2, GSTM2, PLEKHH2, TBXAS1, PRR14L, RGS9, WDR47, PIK3IP1, IFT27, LRP10, STAU2, MR1,
FGF19, PLPP6, ATP6V1D, HLA-DQB1, ARHGAP6, RRAGA, ZNF704, EPB41L4A, MAGEL2, P4HA1, MERTK, GSTM3, SRGAP3, OSCP1, RAD51B, EVC2, PNPLA6, TECPR2, VTI1B, PAQR3, PDGFD, TFDP2, CRELD1, BCL2L13
